# Middle Cerebral Artery Occlusion

Organism: Homo sapiens
Source: Harmonizome dataset DisGeNET Gene-Disease Associations
Set type: disease
Association: gene-disease associations curated from genetic association studies
Measurement: genetic association by data aggregation from genome-wide association and other genetic association studies

Genes (565):
ABCA1, ABCB1, ABCC1, ABL2, ACACA, ACE2, ACHE, ACTB, ADAMTS1, ADIPOQ, ADM, ADORA1, AGER, AGT, AGXT, AHCY, AHR, AHSA1, AIF1, AIFM1, AIMP2, AKAP1, AKT1, ALB, ALDH2,
ALKBH1, ALOX15, ALOX5, ANG, ANGPT1, ANGPT2, ANPEP, ANXA1, APEH, APLN, APOBEC1, APOE, APP, AQP1, AQP4, AREG, ARG1, ARRB2, ATF3, ATF4, ATF6, ATG5, ATM, AXIN2, AZIN2,
BAP1, BAX, BCL2, BCL2A1, BDNF, BECN1, BHLHE22, BMP7, BRD4, BSG, C3, C5AR1, CARTPT, CASP1, CASP3, CASP8, CASP9, CAT, CAV1, CBS, CCK, CCL19, CCL2, CCL25, CCL3,
CCL7, CCND1, CCR2, CD14, CD34, CD40, CD68, CDK6, CDNF, CEBPZ, CENPS, CFH, CFLAR, CHAT, CHI3L1, CHMP2B, CHRM3, CIRBP, CLDN1, CLDN5, CLDN7, COASY, COX5A, COX8A, CPOX,
CRK, CRLF2, CRMP1, CRYAB, CSF1R, CSF2, CSF3, CTNNB1, CTSB, CX3CL1, CX3CR1, CXCL1, CXCL10, CXCL12, CXCL2, CXCR2, CXCR4, CYLD, CYP19A1, CYP2C8, CYP2J2, CYSLTR1, DAO, DAPK2, DCDC2,
DCTN4, DCX, DDI2, DDR1, DECR1, DENR, DMRT1, DNM1L, DNMT1, DPYSL2, DPYSL3, DRAM1, DRD2, EDN1, EEF1A1, EGF, EGFR, EGR1, EIF2S1, EIF2S2, EIF2S3, ELANE, ELK1, EMG1, ENG,
ENO1, EPHB2, EPHX2, EPO, ESR1, ESR2, F10, F2R, F2RL3, FAIM2, FBLN5, FFAR4, FGF2, FGF21, FGFR1, FOS, FOXM1, FPR2, FSD1, FSD1L, FZD1, G6PD, GABPA, GABRA6, GAD1,
GAD2, GADL1, GAL, GALR1, GAP43, GAS6, GCH1, GDF15, GDF2, GDNF, GET1, GFAP, GJA1, GLI2, GLP1R, GMFB, GORASP1, GPER1, GPR17, GPR65, GRAP2, GRIN2A, GRIN2B, GRINA, GRN,
GSDMD, GSK3B, GTF2H1, HDAC2, HDAC3, HDAC5, HGF, HIF1A, HJV, HK2, HMGA1, HMGB1, HMOX1, HPCA, HPRT1, HSPA12B, HSPA1A, HSPA1B, HSPA1L, HSPA4, HSPA5, HSPB1, HSPB2, HSPB3, HSPB8,
HSPD1, HTR1A, ICAM1, IFNG, IGF1, IGF2, IL10, IL11, IL17A, IL18, IL1A, IL1B, IL1RN, IL2, IL22, IL33, IL4, IL4R, IL6, IL6R, IL6ST, IL9, ITGAM, ITGAX, ITGB2,
IVNS1ABP, JAK2, JAK3, JUNB, KCNK10, KCNK2, KDR, KEAP1, KHDRBS1, KIF21A, KIF2A, KL, KLF11, KLF2, KLK1, KLK3, KLK4, KLKB1, KMT2A, LAMC2, LAMP1, LAMP3, LDHA, LDLR, LEP,
LGALS3, LIG4, LILRB1, LOC102724560, LOC105371045, LPIN1, LRP1, LRP8, LRRC4, LSAMP, LYPD5, MAG, MANF, MAP1LC3B, MAP2, MAP3K5, MAP3K7, MAPK1, MAPK14, MAPK3, MAPK8, MBP, MCEMP1, MCL1, MCU,
MDK, METAP2, METTL9, MFN2, MGLL, MIF, MINDY4, MIP, MKI67, MLKL, MMP2, MMP8, MMP9, MOG, MOK, MPO, MPRIP, MSC, MT-CO2, MT3, MTA1, MTOR, MUL1, MYBPH, NAMPT,
NCAM1, NDRG2, NES, NFE2, NFE2L2, NGB, NGF, NINJ1, NLN, NLRP3, NOP2, NOS2, NOS3, NOTCH1, NOX4, NPC1L1, NPEPPS, NR3C1, NR3C2, NR4A2, NRG1, NSD1, NTF3, NTN1, NUBP1,
NUP62, OCLN, ODC1, OMG, OPRM1, ORAI1, ORM1, ORM2, OSM, P2RX1, P2RX4, PAEP, PARK7, PARP1, PAWR, PAX6, PBK, PCNA, PCSK1, PCSK9, PDAP1, PDGFRB, PDIK1L, PEA15, PECAM1,
PGF, PGR, PHB1, PIK3CA, PIK3CB, PIK3CD, PIK3CG, PLA2G4A, PLAG1, PLAT, PLAU, PLD1, PLG, PLK2, PNN, POLDIP2, POTEF, PPARA, PPARD, PPARG, PPM1D, PPP1R13B, PPP3R1, PRDX4, PRDX6,
PREP, PRKAA1, PRKAA2, PRKAB1, PRKD1, PROC, PROS1, PSAT1, PSD2, PTEN, PTGS2, PTMA, PTPN22, PTX3, PVALB, PYCARD, RAC1, RACK1, RAMP2, RCAN1, REG3A, RELA, REN, RERE, REST,
RETN, RGMA, RGMB, RIPK1, RIPK3, RMDN1, RMDN2, RMDN3, RNF19A, RNF41, ROCK2, RP9, RTL1, RTN1, S100A5, S100B, S1PR2, SAR1A, SART1, SCN2A, SEC14L2, SELP, SEMA3A, SEMA3E, SEMA4D,
SERPINB2, SERPINE1, SERPINF1, SERPINH1, SESN2, SETD2, SETMAR, SFTPD, SGK1, SGMS2, SH3GLB1, SIGMAR1, SIRT1, SIRT2, SLC11A2, SLC12A2, SLC1A1, SLC1A2, SLC25A37, SLC2A1, SLC2A3, SLC5A1, SLC6A3, SLC8A1, SLC8A3,
SLIT2, SMOX, SMUG1, SOD1, SOD2, SOX2, SOX9, SPARC, SPHK2, SQSTM1, SRR, SRXN1, STAT1, STAT3, STAT5A, STAT5B, STC2, STIM1, STK24, STK26, STK39, STS, SUMO2, SUMO3, SYBU,
SYNGAP1, SYP, SYT1, TARDBP, TAT, TEK, TFE3, TGFA, TGFB1, TGFB2, TGFBR1, THBS4, TICAM2, TIMP1, TINAGL1, TJP1, TLR2, TLR4, TLR9, TM7SF2, TMBIM6, TMED7, TMED7-TICAM2, TMSB4X, TNF,
TNFAIP6, TNFRSF12A, TNFRSF1A, TP53, TP63, TRAF2, TRAF3, TRAF6, TRAM1, TREM2, TREX1, TRIM27, TRIM47, TRPC1, TRPV1, TSLP, TSPAN33, TSPO, TXN, UBE2I, UBE2K, UBQLN1, UCHL1, UCP2, ULK1,
UMOD, USP18, UTRN, VEGFA, VIM, VPS51, VSIG4, VTN, VWF, WNK1, WNT3A, XDH, YY1, ZC3H12A, ZFYVE9

Link: https://www.disgenet.org/browser/0/1/0/C0740391
